mitochondrial transport (GO:0006839)
Drosophila melanogaster, FlyEnrichr library GO Biological Process 2018

Set type: genes annotated to a Gene Ontology biological process

Genes (70):
- Ant2 (Adenine nucleotide translocase 2)
- aralar1 (aralar1)
- ATPsynO (ATP synthase, oligomycin sensitivity conferring protein)
- blp (black pearl)
- CG11779 (uncharacterized protein)
- CG12379 (uncharacterized protein)
- CG14043 (uncharacterized protein)
- CG1409 (uncharacterized protein)
- CG1724 (uncharacterized protein)
- CG18418 (uncharacterized protein)
- CG1907 (uncharacterized protein)
- CG31229 (uncharacterized protein)
- CG3156 (uncharacterized protein)
- CG32727 (uncharacterized protein)
- CG4520 (uncharacterized protein)
- CG5662 (uncharacterized protein)
- CG6878 (uncharacterized protein)
- CG7382 (uncharacterized protein)
- CG7394 (uncharacterized protein)
- CG7514 (uncharacterized protein)
- CG8004 (uncharacterized protein)
- CG8026 (uncharacterized protein)
- CG8206 (uncharacterized protein)
- CG8531 (uncharacterized protein)
- CG9393 (uncharacterized protein)
- CG9396 (uncharacterized protein)
- CG9399 (uncharacterized protein)
- colt (congested-like trachea)
- COX5B (Cytochrome c oxidase subunit 5B)
- COX5BL (Cytochrome c oxidase subunit 5B-like)
- Cyt-c1 (Cytochrome c1)
- Cyt-c1L (Cytochrome c1-like)
- Debcl (Death executioner Bcl-2)
- DPCoAC (Dephosphocoenzyme A carrier)
- GC1 (Glutamate Carrier 1)
- GC2 (Glutamate Carrier 2)
- Gdap1 (Gdap1)
- Hsp60A (Heat shock protein 60A)
- Hsp60B (Heat shock protein 60B)
- Hsp60C (Heat shock protein 60C)
- Hsp60D (Heat shock protein 60D)
- MME1 (Mitochondrial Magnesium Exporter 1)
- Mpc1 (Mitochondrial pyruvate carrier)
- mRpL12 (mitochondrial ribosomal protein L12)
- porin (porin)
- Porin2 (Porin2)
- Roe1 (Roe1)
- sesB (stress-sensitive B)
- Shawn (shawn)
- Spag1 (Spag1 axonemal dynein assembly factor)
- Tim13 (Tim13)
- Tim17a1 (Tim17a1)
- Tim17a2 (Tim17a2)
- Tim17b (Translocase of the inner mitochondrial membrane 17b)
- Tim17b1 (Tim17b1)
- Tim17b2 (Translocase inner membrane 17)
- Tim23 (Translocase of inner mitochondrial membrane 23)
- Tim8 (Tim8)
- Tim9a (Tim9a)
- Tim9b (Translocase of inner membrane 9b)
- Tom20 (Translocase of outer membrane 20)
- Tom40 (Translocase of outer membrane 40)
- Tom7 (Translocase of outer membrane 7)
- Tom70 (Translocase of outer membrane 70)
- tomboy20 (tomboy20)
- tomboy40 (tomboy40)
- Ttc1 (Tetratricopeptide repeat domain 1)
- ttm2 (tiny tim 2)
- ttm3 (tiny tim 3)
- ttm50 (tiny tim 50)
